Compound: Pyrazolo[1,5-a]-1,3,5-triazine derivative 1
Species: Homo sapiens
Database: DGIdb

Targets (4):
- CDK1 (cyclin dependent kinase 1): TTD
- CDK2 (cyclin dependent kinase 2): TTD
- CDK5 (cyclin dependent kinase 5): TTD
- CDK9 (cyclin dependent kinase 9): TTD
